Gene class: Elevated expression in committed oligodendrocyte precursor (brain cell type)
Species: Homo sapiens
Database: Human Protein Atlas

Genes (302):
- FIGN: (cell type enhanced, 849.5 nCPM)
- NR0B1: (group enriched, 7.2 nCPM)
- C1GALT1C1L: (cell type enhanced, 2.4 nCPM)
- COL9A1: (group enriched, 282.8 nCPM)
- RASSF10: (group enriched, 4.1 nCPM)
- SCGB1D2 (secretoglobin family 1D member 2): (group enriched, 1.9 nCPM)
- CILK1: (cell type enhanced, 137.1 nCPM)
- ZDHHC9: (group enriched, 92.8 nCPM)
- PLLP (plasmolipin): (group enriched, 170.2 nCPM)
- ANGPTL2: (cell type enhanced, 132.6 nCPM)
- QDPR: (group enriched, 252.1 nCPM)
- SHD: (cell type enhanced, 27.8 nCPM)
- TSPAN15: (cell type enhanced, 110.3 nCPM)
- GPD1: (cell type enhanced, 30.6 nCPM)
- CYB5R2: (cell type enhanced, 10.8 nCPM)
- COL20A1: (group enriched, 41.5 nCPM)
- SOX10: (group enriched, 230.6 nCPM)
- BOK: (group enriched, 41.9 nCPM)
- SRPK3: (cell type enhanced, 14.8 nCPM)
- SLC5A12: (cell type enhanced, 5.8 nCPM)
- CARNS1: (group enriched, 142.3 nCPM)
- VTCN1: (cell type enhanced, 1.8 nCPM)
- NCKAP5 (NCK associated protein 5): (cell type enhanced, 1682.3 nCPM)
- INAVA: (group enriched, 37.0 nCPM)
- FXYD6-FXYD2: (cell type enhanced, 4.0 nCPM)
- PLAAT1: (group enriched, 229.6 nCPM)
- B3GNT7: (group enriched, 60.9 nCPM)
- SYNGR2: (group enriched, 27.4 nCPM)
- HHIP: (cell type enhanced, 281.6 nCPM)
- STRADB: (cell type enhanced, 204.5 nCPM)
- DLG1: (cell type enhanced, 2251.0 nCPM)
- SOX8: (group enriched, 225.9 nCPM)
- EPHB1: (cell type enhanced, 823.0 nCPM)
- SMOC1: (group enriched, 1125.6 nCPM)
- SOX6: (cell type enhanced, 4041.1 nCPM)
- HMX1: (group enriched, 14.7 nCPM)
- RINL: (cell type enhanced, 15.7 nCPM)
- ZNF488: (group enriched, 67.1 nCPM)
- TENT5D: (cell type enhanced, 2.7 nCPM)
- CNTN2: (group enriched, 218.1 nCPM)
- PRRT1B: (cell type enhanced, 1.9 nCPM)
- MMP16 (matrix metallopeptidase 16): (cell type enhanced, 1706.7 nCPM)
- SCUBE1: (cell type enhanced, 28.1 nCPM)
- ADA: (cell type enhanced, 9.8 nCPM)
- EEIG1: (cell type enhanced, 139.2 nCPM)
- AASS (aminoadipate-semialdehyde synthase): (cell type enhanced, 267.1 nCPM)
- TMEM63A: (cell type enhanced, 126.6 nCPM)
- MEX3B: (cell type enhanced, 20.6 nCPM)
- NT5E (5'-nucleotidase ecto): (group enriched, 49.2 nCPM)
- FYN: (cell type enhanced, 3021.6 nCPM)
- CNP: (group enriched, 508.1 nCPM)
- TMEM108: (cell type enhanced, 4143.0 nCPM)
- GPR62: (group enriched, 16.9 nCPM)
- GLDN: (group enriched, 230.5 nCPM)
- AMOTL2: (cell type enhanced, 15.8 nCPM)
- VAX2: (group enriched, 9.9 nCPM)
- GNAI1: (cell type enhanced, 494.9 nCPM)
- SHROOM4 (shroom family member 4): (cell type enhanced, 434.4 nCPM)
- SLC45A3: (group enriched, 27.0 nCPM)
- SOX4: (group enriched, 327.4 nCPM)
- ADAMTS14: (group enriched, 24.1 nCPM)
- GSN (gelsolin): (group enriched, 323.0 nCPM)
- NKAIN4: (group enriched, 34.7 nCPM)
- TTYH2: (cell type enhanced, 129.4 nCPM)
- GJC2: (group enriched, 19.0 nCPM)
- TNFAIP6: (group enriched, 24.8 nCPM)
- NKX2-2: (group enriched, 155.4 nCPM)
- OPTC: (group enriched, 1.6 nCPM)
- TRIM45: (cell type enhanced, 18.6 nCPM)
- TECRL: (cell type enhanced, 1.1 nCPM)
- SNX22 (sorting nexin 22): (group enriched, 109.9 nCPM)
- FCRLA: (group enriched, 2.3 nCPM)
- DAPL1: (cell type enhanced, 67.9 nCPM)
- C10orf90: (group enriched, 613.9 nCPM)
- PLP1 (proteolipid protein 1): (group enriched, 2316.0 nCPM)
- HSD17B3: (group enriched, 27.1 nCPM)
- LDB3: (group enriched, 109.0 nCPM)
- SPSB1: (cell type enhanced, 84.8 nCPM)
- TNR: (cell type enhanced, 3078.1 nCPM)
- MAP6D1: (group enriched, 50.6 nCPM)
- ENSG00000285218: (group enriched, 112.4 nCPM)
- IFNA2: (group enriched, 2.4 nCPM)
- SLCO6A1: (cell type enhanced, 2.1 nCPM)
- OLFML2B: (group enriched, 13.2 nCPM)
- NTN1: (cell type enhanced, 205.6 nCPM)
- MARCKSL1: (cell type enhanced, 298.1 nCPM)
- RFTN2: (cell type enhanced, 377.5 nCPM)
- SCRG1: (cell type enhanced, 538.1 nCPM)
- MDFI: (group enriched, 61.8 nCPM)
- RAB33A: (cell type enhanced, 42.7 nCPM)
- DSCAM: (cell type enhanced, 6349.4 nCPM)
- PADI2: (cell type enhanced, 117.5 nCPM)
- ABTB2 (ankyrin repeat and BTB domain containing 2): (cell type enhanced, 494.3 nCPM)
- POLR2F: (group enriched, 496.5 nCPM)
- TREH: (group enriched, 7.7 nCPM)
- P2RX7: (cell type enhanced, 481.6 nCPM)
- ADAMTS7: (group enriched, 3.5 nCPM)
- DEPDC7: (cell type enhanced, 9.2 nCPM)
- EMC10: (cell type enhanced, 126.1 nCPM)
- RGR: (group enriched, 27.1 nCPM)
- SLC44A1: (group enriched, 2570.1 nCPM)
- SIRT2: (cell type enhanced, 721.7 nCPM)
- MPZL1: (cell type enhanced, 337.9 nCPM)
- PRRX1: (group enriched, 238.3 nCPM)
- SH3TC2: (group enriched, 104.4 nCPM)
- ATP6V0D2: (cell type enhanced, 5.3 nCPM)
- KCNJ10: (group enriched, 69.0 nCPM)
- RHBDF1: (group enriched, 31.5 nCPM)
- CREB5: (cell type enhanced, 414.2 nCPM)
- PRIMA1: (cell type enhanced, 48.2 nCPM)
- MKRN3 (makorin ring finger protein 3): (cell type enhanced, 162.2 nCPM)
- SAPCD2: (group enriched, 18.8 nCPM)
- LIMD1: (cell type enhanced, 136.0 nCPM)
- KCNH8 (potassium voltage-gated channel subfamily H member 8): (group enriched, 514.5 nCPM)
- TFEB: (cell type enhanced, 132.0 nCPM)
- IFNA13: (group enriched, 1.5 nCPM)
- PHLDB1: (cell type enhanced, 340.8 nCPM)
- DIPK1C: (group enriched, 28.5 nCPM)
- ST18: (group enriched, 1673.2 nCPM)
- ADAMTS4 (ADAM metallopeptidase with thrombospondin type 1 motif 4): (group enriched, 27.6 nCPM)
- ACAN (aggrecan): (cell type enriched, 70.7 nCPM)
- HIPK2: (cell type enhanced, 750.3 nCPM)
- CERCAM: (group enriched, 350.6 nCPM)
- KY (kyphoscoliosis peptidase): (cell type enhanced, 104.2 nCPM)
- IGF2BP2: (cell type enhanced, 93.2 nCPM)
- SCD5 (stearoyl-CoA desaturase 5): (cell type enhanced, 1348.7 nCPM)
- SCD: (group enriched, 205.0 nCPM)
- OLIG2: (cell type enhanced, 125.2 nCPM)
- OPHN1: (cell type enhanced, 1199.3 nCPM)
- DAAM2: (group enriched, 273.6 nCPM)
- MYO7B: (cell type enhanced, 11.2 nCPM)
- COL9A3: (group enriched, 99.8 nCPM)
- OPALIN: (group enriched, 180.8 nCPM)
- IL17RB: (group enriched, 79.2 nCPM)
- BAMBI: (group enriched, 82.3 nCPM)
- DCAF4L2: (group enriched, 4.4 nCPM)
- TNK2: (cell type enhanced, 301.5 nCPM)
- PKP4: (cell type enhanced, 2317.7 nCPM)
- LMTK1 (lemur tail kinase 1): (group enriched, 365.1 nCPM)
- PACC1: (cell type enhanced, 93.6 nCPM)
- CHST14 (carbohydrate sulfotransferase 14): (group enriched, 3.5 nCPM)
- MYCL: (group enriched, 11.6 nCPM)
- SH3BP4 (SH3 domain binding protein 4): (cell type enhanced, 159.4 nCPM)
- FA2H: (cell type enhanced, 396.0 nCPM)
- PPP1R16B (protein phosphatase 1 regulatory subunit 16B): (cell type enhanced, 626.3 nCPM)
- BMPER: (cell type enhanced, 1271.3 nCPM)
- SLC5A9: (cell type enhanced, 11.0 nCPM)
- PPFIBP2: (cell type enhanced, 146.0 nCPM)
- BMP1: (cell type enhanced, 37.7 nCPM)
- SFTPC: (cell type enhanced, 12.3 nCPM)
- CLCA4: (group enriched, 14.4 nCPM)
- CNDP1: (group enriched, 259.7 nCPM)
- AZGP1: (group enriched, 5.1 nCPM)
- CPAP: (cell type enriched, 237.9 nCPM)
- FXYD2: (cell type enhanced, 1.1 nCPM)
- GPNMB: (group enriched, 40.6 nCPM)
- AMER2: (group enriched, 119.8 nCPM)
- TMEM98: (group enriched, 84.8 nCPM)
- BCAN: (cell type enhanced, 758.0 nCPM)
- EPB41L2: (cell type enhanced, 1661.0 nCPM)
- SHISA2: (cell type enhanced, 9.1 nCPM)
- ASPA (aspartoacylase): (cell type enhanced, 105.4 nCPM)
- PLPPR1: (cell type enhanced, 1085.9 nCPM)
- PLXNB3: (cell type enhanced, 86.8 nCPM)
- MATN4: (cell type enhanced, 4.8 nCPM)
- VCAN: (cell type enhanced, 1174.2 nCPM)
- RTKN2: (cell type enhanced, 33.3 nCPM)
- ANKRD55: (group enriched, 47.1 nCPM)
- ENPP6: (group enriched, 169.7 nCPM)
- FRMD4A: (cell type enhanced, 8967.2 nCPM)
- LLGL1: (cell type enhanced, 16.0 nCPM)
- ENSG00000285837: (cell type enhanced, 332.5 nCPM)
- TSC22D4: (cell type enhanced, 220.9 nCPM)
- GINS3: (cell type enhanced, 207.2 nCPM)
- TCF7L2: (cell type enhanced, 873.4 nCPM)
- PXK: (group enriched, 356.6 nCPM)
- S100A1: (group enriched, 76.1 nCPM)
- MAG: (group enriched, 230.4 nCPM)
- CDK18: (group enriched, 407.0 nCPM)
- CDH19: (group enriched, 161.2 nCPM)
- TNS3: (cell type enhanced, 1548.4 nCPM)
- STX4: (cell type enhanced, 65.4 nCPM)
- GNB4: (cell type enhanced, 296.1 nCPM)
- MMP15: (cell type enhanced, 21.3 nCPM)
- MND1: (group enriched, 62.8 nCPM)
- AMPD3: (cell type enhanced, 95.8 nCPM)
- MAL: (group enriched, 96.2 nCPM)
- PPP2R2B: (cell type enhanced, 7526.3 nCPM)
- PLD1: (group enriched, 372.0 nCPM)
- TMEM100: (cell type enhanced, 19.4 nCPM)
- DCT: (cell type enriched, 152.3 nCPM)
- FERMT1: (cell type enhanced, 139.2 nCPM)
- TNFRSF21: (cell type enhanced, 280.3 nCPM)
- PLPP2 (phospholipid phosphatase 2): (cell type enhanced, 30.3 nCPM)
- CPM: (cell type enhanced, 193.5 nCPM)
- LPAR1: (group enriched, 330.0 nCPM)
- FFAR1 (free fatty acid receptor 1): (group enriched, 2.8 nCPM)
- UGT8: (group enriched, 526.4 nCPM)
- EBF4: (cell type enhanced, 91.2 nCPM)
- NEU4: (group enriched, 57.8 nCPM)
- TUBB4A: (cell type enhanced, 196.1 nCPM)
- SEMA5A: (cell type enhanced, 2167.0 nCPM)
- FAM222A: (cell type enhanced, 63.0 nCPM)
- STK32B: (cell type enhanced, 170.8 nCPM)
- FIBIN: (group enriched, 84.2 nCPM)
- NFASC: (cell type enhanced, 899.8 nCPM)
- CDKN2C: (cell type enhanced, 9.7 nCPM)
- MEX3A: (cell type enhanced, 6.3 nCPM)
- PMP2 (peripheral myelin protein 2): (group enriched, 146.1 nCPM)
- MAML2 (mastermind like transcriptional coactivator 2): (cell type enhanced, 3870.7 nCPM)
- SACK1D: (group enriched, 33.1 nCPM)
- PHYHIPL: (cell type enhanced, 1081.9 nCPM)
- TRAF4: (cell type enhanced, 47.7 nCPM)
- RASGEF1B: (group enriched, 1111.9 nCPM)
- RASSF2: (group enriched, 51.1 nCPM)
- RAB7B: (cell type enhanced, 10.4 nCPM)
- AFMID: (group enriched, 105.0 nCPM)
- RBP3: (group enriched, 1.8 nCPM)
- PRR18: (group enriched, 33.0 nCPM)
- HR: (cell type enhanced, 22.6 nCPM)
- SEMA3B: (cell type enhanced, 85.7 nCPM)
- ATOH8: (group enriched, 24.7 nCPM)
- HEPACAM: (group enriched, 106.5 nCPM)
- COL16A1: (cell type enhanced, 201.0 nCPM)
- COL11A1: (cell type enhanced, 855.2 nCPM)
- ZNF469: (group enriched, 98.2 nCPM)
- CMTM5: (cell type enhanced, 63.2 nCPM)
- TNS2: (cell type enhanced, 207.6 nCPM)
- CRB1: (cell type enhanced, 1028.8 nCPM)
- PLEKHH1: (group enriched, 354.5 nCPM)
- CFAP20: (cell type enhanced, 91.3 nCPM)
- ASIC4: (group enriched, 53.3 nCPM)
- RRBP1: (cell type enhanced, 133.2 nCPM)
- AFAP1L2: (group enriched, 171.8 nCPM)
- OLIG1: (group enriched, 272.9 nCPM)
- BMP8B: (group enriched, 19.8 nCPM)
- MOG: (group enriched, 307.3 nCPM)
- THBS2: (group enriched, 73.0 nCPM)
- CENPU: (cell type enhanced, 6.8 nCPM)
- MBP: (group enriched, 2124.2 nCPM)
- RTKN: (group enriched, 93.9 nCPM)
- CHST3: (cell type enhanced, 74.7 nCPM)
- RHOU (ras homolog family member U): (cell type enhanced, 85.1 nCPM)
- CD22: (group enriched, 159.9 nCPM)
- UGDH: (cell type enhanced, 98.9 nCPM)
- SGK2: (cell type enhanced, 25.3 nCPM)
- CA14: (cell type enhanced, 11.3 nCPM)
- TPH1: (cell type enhanced, 13.8 nCPM)
- WIPF1: (cell type enhanced, 436.2 nCPM)
- SERINC5: (cell type enhanced, 623.8 nCPM)
- TMPRSS5: (group enriched, 27.0 nCPM)
- TMEM163: (cell type enhanced, 706.0 nCPM)
- APCDD1: (cell type enhanced, 317.5 nCPM)
- CHADL: (group enriched, 96.2 nCPM)
- SEMA5B: (cell type enhanced, 302.0 nCPM)
- MTCL2: (cell type enhanced, 319.3 nCPM)
- RND2: (cell type enhanced, 80.1 nCPM)
- AKR1B15: (cell type enhanced, 1.5 nCPM)
- RNF122: (cell type enhanced, 21.7 nCPM)
- CPB1: (cell type enhanced, 12.0 nCPM)
- FRMD5: (cell type enhanced, 3046.2 nCPM)
- BCAS1: (cell type enriched, 6115.9 nCPM)
- C1QL1: (group enriched, 67.9 nCPM)
- HOXA7: (cell type enhanced, 1.7 nCPM)
- ELOVL1: (group enriched, 45.5 nCPM)
- CSRP1: (group enriched, 73.3 nCPM)
- ERBB3: (group enriched, 315.9 nCPM)
- SEMA4D: (group enriched, 512.8 nCPM)
- MYRF: (group enriched, 291.3 nCPM)
- GAL3ST1: (group enriched, 84.8 nCPM)
- TMCC3: (group enriched, 119.7 nCPM)
- BEST1: (cell type enhanced, 69.2 nCPM)
- QKI: (cell type enhanced, 4394.7 nCPM)
- EQTN (equatorin): (cell type enhanced, 5.1 nCPM)
- KCNS3 (potassium voltage-gated channel modifier subfamily S member 3): (cell type enhanced, 165.1 nCPM)
- TMEM235: (group enriched, 112.1 nCPM)
- TCF7L1: (group enriched, 68.1 nCPM)
- CDH1: (group enriched, 41.5 nCPM)
- GPR17: (cell type enriched, 1418.6 nCPM)
- TF: (group enriched, 554.6 nCPM)
- UST: (cell type enhanced, 1018.7 nCPM)
- ABCA2: (group enriched, 255.9 nCPM)
- ADAM33: (cell type enhanced, 152.3 nCPM)
- NINJ2: (group enriched, 69.6 nCPM)
- LGI3: (cell type enhanced, 91.5 nCPM)
- MEGF11: (group enriched, 462.0 nCPM)
- ENDOU: (cell type enhanced, 2.1 nCPM)
- UGT2B7: (cell type enriched, 2.0 nCPM)
- TMTC4: (group enriched, 259.8 nCPM)
- CAPN9: (group enriched, 3.7 nCPM)
- AMZ1: (group enriched, 104.8 nCPM)
- BCHE: (cell type enhanced, 92.9 nCPM)
- FRMD4B: (cell type enhanced, 1499.9 nCPM)
- SOX21: (group enriched, 12.2 nCPM)
- ZFP57: (group enriched, 3.4 nCPM)
- ADAMTS20: (group enriched, 52.2 nCPM)
- POU4F1: (group enriched, 4.0 nCPM)
- HAS2 (hyaluronan synthase 2): (group enriched, 50.4 nCPM)
- GREM1: (group enriched, 39.7 nCPM)
- RHBDL3: (cell type enhanced, 212.2 nCPM)
- COL9A2: (cell type enhanced, 150.7 nCPM)
- GALNT6: (cell type enhanced, 26.5 nCPM)
